# Mural cell, Brain

Organism: Homo sapiens
Source: CellMarker 2.0
Tissue: Brain
Condition: normal

Marker genes (7):
- CD248 (CD248 molecule): experiment (PMID 32961131)
- FOXF2 (forkhead box F2): experiment (PMID 32961131)
- IL7R (interleukin 7 receptor): experiment (PMID 33609158)
- MS4A1 (membrane spanning 4-domains A1): experiment (PMID 33609158)
- PDGFRB (platelet derived growth factor receptor beta): experiment (PMID 32961131)
- RGS5 (regulator of G protein signaling 5): experiment (PMID 32961131)
- SLC2A1 (solute carrier family 2 member 1): reported as GLUT-1; experiment (PMID 34340718)

Cell Ontology: CL:0008034
Papers: Single-Cell Analyses Identify Brain Mural Cells Expressing CD19 as Potential Off-Tumor Targets for CAR-T Immunotherapies. Cell 2020 (PMID 32961131) | Distinct amyloid-β and tau-associated microglia profiles in Alzheimer's disease. Acta neuropathologica 2021 (PMID 33609158) | Loss with ageing but preservation of frontal cortical capillary pericytes in post-stroke dementia, vascular dementia and Alzheimer's disease. Acta neuropathologica communications 2021 (PMID 34340718)
